# SOX18 (SRY-box transcription factor 18)

Organism: Homo sapiens
Source: ChEA3 tissue library, lymphatic
Content: genes co-expressed with the factor in samples of this tissue

Co-expressed genes (300):
BCAR1, CIMAP1D, S100A16, FBXL7, CLEC14A, ARAP3, PTMS, NYAP1, TBX1, NRARP, SH3GL1, EHD2, NOVA2, ARHGEF15, CPNE2, C1orf115, APP, NID1, WFS1, SPNS2, COL18A1, CYB5R3, KIF1C, SIRPA, CDH5,
TMEM255B, EPAS1, VN1R110P, SHISA4, TEAD2, DOCK6, RHOJ, ERG, C3orf36, A4GALT, BOK, RAB5C, CD151, JCAD, MTUS1, NGF, TM4SF1, GNA11, PDGFB, LRP5, AC009336.19, MYCT1, RPS6KA2, TSPAN18, NACAD,
PDIA5, NXN, SYNPO, MYZAP, CAVIN1, NDRG4, ADGRL4, WWTR1, TCF15, PCDHGB7, MYO1C, EFEMP1, CAV2, NR2F2, TIPE3, PLS3, PDLIM1, NFE2L1, CDH13, HOXD9, PRRG1, TUBB6, TMEM88, SEPTIN10, GNG12,
FAM171A1, DIPK2B, ECSCR, DMTN, CD34, ARHGEF17, CTDSPL, PODXL, SEMA6B, ALPK3, ZNF358, TSPAN9, PXDN, U82695.9, MAPK3, VAMP3, KIF17, VAT1, EFNB2, TCF7L1, SHB, RP11-322E11.6, DBNDD1, IGFBP4, FKBP9,
BACE2, NHERF2, GAS2L1, PCGF2, PON2, PEAR1, CNN3, FBXO17, ACSS2, SCNN1B, ANXA5, PROX1, ALDH1A1, LRRC71, PLBD2, FGD5, HOXD1, DNAJB4, SORBS2, C1QTNF5, GPRC5B, SLC30A3, CDK2AP1, PRXL2A, PPIC,
ARHGAP23, TRIM47, RP11-395L14.13, BCL6B, KDELR1, PARVA, CACNG6, HOXD10, MFAP2, ARPC1A, CTTN, LRRC8A, NHSL1, TULP3, ZNF521, C8orf48, LEPR, DAB2, SH3BP4, GNG11, LOX, GJA4, MGLL, RAI14, CTIF,
NR2F1, MANSC1, DPYSL4, CDC42EP1, SEMA3G, COL4A2, SGIP1, TMEM233, SLC45A1, PRSS23, PHETA1, CTD-2135J3.4, TAX1BP3, LRCH2, FOXC2, DDAH1, FBLIM1, HSPG2, RP11-101E5.7, PGAP4, COLEC12, ANO10, HEBP1, SH3D19, MID1,
PALM, GNAI2, RAC1, ROBO4, SLCO2A1, RP11-174O3.1, COL4A1, PLPPR2, YWHAH, OAF, HOXA2, EFEMP2, RBMS2, DUSP3, FLRT2, CAV1, ITGA6, ACVRL1, FSCN1, MYLK2, TBX18, TJP1, TRAF7, GIPC3, SHE,
LAMB2, CTNNA1, CDC42EP5, PPP1R13L, CARD10, SULF2, RASIP1, INHBB, CCDC149, CRIM1, PALMD, PRCP, UACA, MARCKS, PECAM1, RHOBTB1, KCTD12, GPR4, CGNL1, UBTD1, RPP25, ANXA2, AKAP12, SORBS3, BMP6,
APLP2, GIPC1, CD276, PCDHGA11, CLDN5, CALU, SLC39A1, JUP, PTTG1IP, RAB13, TIMP2, ME3, RHBDF1, SYDE1, FABP5P7, BCAM, SEPTIN5, TTYH3, AC108463.2, EPHB4, CD9, C17orf58, ZNF618, LAMA4, TM4SF18,
CENPB, EPHA2, RP11-564C24.1, RRAS, MMRN2, CKAP4, CTNND1, AFAP1, MSANTD3, NRG3, FAM43A, TAOK2, SLC25A23, FABP5P10, NME4, PLD2, TRIP6, PIR, SMTN, FABP5, IGSF23, GSTA4, FZD8, SLC12A4, PROCR,
JAG1, DAG1, HOXB8, TXNDC5, PXDC1, PRKAR1B, REXO2, TGFB2, LAMP1, NUDT4, SRPX, BMP4, FAM114A1, EGFL7, BMX, ZC3H7B, ID3, TSLIG3A, GS1-184P14.2, RPL6P27, ESAM, NFIX, PPM1F, EDN1, NRP2
